# hsa-miR-142-3p

Organism: Homo sapiens
Source: Harmonizome dataset TargetScan Predicted Conserved microRNA Targets
Set type: microRNA
Association: target gene-microRNA associations predicted using conserved miRNA seed sequences
Measurement: association by computational motif search

Genes (328):
UTRN, HEATR5A, ATF7IP, RERE, SLC12A9, TMEM59, SP8, MYLK, SLC37A3, INPP5F, BMAL1, RAB2A, C9orf72, RLF, PRLR, PTBP3, TWF1, SLC35F5, RHOBTB3, HGS, USP6NL, DCUN1D4, APC, SLC1A3, TSEN34,
AFF2, PGM1, TASOR2, PTPN23, ANKRD11, ATP2A2, PUM1, ITGAV, ERC1, TAB2, ZNF217, ELOA, CPEB2, PSIP1, NR2F6, DNAAF9, TARDBP, ZNF831, STRN3, INPP5A, RAB3A, BAZ1A, FMNL2, S1PR3, LRRC32,
CXADR, SLC49A4, BOD1, PROM1, TNKS, GNAQ, COG4, RFWD3, MANBAL, FAM114A1, GFI1, KDELR2, PATZ1, SUCO, HECTD1, MTUS1, CASK, KIF5B, MYH10, LRRC1, TGFBR1, CCNT2, TMEM200B, RNF157, SMG1,
MORF4L2, WASL, MAP3K11, C5orf24, STX12, ROCK2, BRWD3, XPO1, IRAK1, RAC1, GHR, RGL2, IER3, NKX2-3, TNFRSF13C, MARCKS, CHURC1-FNTB, STAU1, NSF, BCLAF1, FNTB, ARK2N, CTTN, FNDC3A, PPP1R37,
ADAMTS3, FOXO4, SAMD12, TBL1X, FLVCR1, PPP1R10, ARL1, CCNJ, RHEB, ARID5B, MOB4, BACH2, COPS7A, HSPE1-MOB4, ACSL4, SNX18, MAP4K3, MTMR9, KAT2B, MOCS1, SLC17A5, TEX2, EHF, EDEM3, ANK3,
KDM6A, STAM, SYPL1, MBD6, MGAT4A, SIK2, MMD, RTL8C, GTF2A1, TFG, FAM241A, ZMYND8, MRFAP1, EPN1, ARL15, UTY, SH2B1, SH3GLB1, KAT7, EML4, SGK1, TENT4A, TAGAP, CLIC4, RBM47,
BNC2, GAB1, MTCH1, RAB3D, TIPARP, RICTOR, PIK3CG, AMOTL1, VAMP3, HMGB1, LMO3, HMGA1, SLCO4C1, SIK1, CRK, ITGB8, PLCB1, PPFIA1, PRRG1, RARG, FBXO21, CIITA, C6orf47, ACBD5, LCOR,
GNB2, FKBP1A, ATG16L1, CFL2, IL6ST, CLCN5, RBSN, CRTAM, ZEB2, MMGT1, SMUG1, EGR2, PIK3R6, SOX5, ZNF395, RAB1A, LRP1B, ZBTB20, COPG1, GPCPD1, MARK3, BACH1, PARD6B, SLC30A7, PSRC1,
NR3C1, GPR85, ASB7, ASH1L, ATXN7, JMJD1C, MARCHF1, STX7, NUDT11, CUL5, TNRC18, COL24A1, CD8A, IPO7, MYH9, MORF4L1, PPARA, SOCS6, SLC39A10, PAFAH1B2, ITPKB, WIZ, RNF103-CHMP3, PDE8A, CHMP3,
CCDC6, DMTF1, PCGF3, ARHGEF2, RASSF3, CASZ1, FOXO1, ANKRD40, PARP8, LLGL2, STIMATE, ZEB1, LIFR, MALT1, AKT1S1, FBXO45, LRRC59, AKIRIN2, PPP3R1, RREB1, TPM4, MYO5A, RNF24, ZCCHC14, HIPK1,
RAB40C, KLF13, TAOK1, PICALM, BTBD7, ZNF827, NR1D2, MLLT1, TMEM115, ZBTB10, LPP, ZCCHC24, CHRNE, TBC1D2B, DYNC1LI2, ITPR3, TP53INP2, ZBTB41, PHAF1, SLC25A44, WIPF2, GFAP, DDX39B, UNKL, ARRDC3,
ADCY9, SETBP1, RAP1GAP2, SDC4, ZZZ3, TESK2, SOX11, PGRMC2, ERG, RPRD1A, SPNS1, SLC7A11, NOL4L, PMAIP1, CLCC1, TIRAP, AFF1, NHSL1, SPRED1, IKZF1, RAB11A, CTNND1, TGFB2, ACVR2A, HIP1,
PPP3CA, ZFP91, CA5B, ANKFY1, RBMS1, STAM2, GOLGA1, ATXN1L, XIAP, RBM27, TET3, SAMD4A, SLC25A22, PURB, IPMK, NFIB, ANKS1A, QKI, ABL2, HMGA2, TEAD1, CUX1, NUCKS1, ARHGEF12, SETD1B,
TRPS1, CD84, ZNF618

Link: http://www.targetscan.org/cgi-bin/targetscan/vert_70/targetscan.cgi?mirg=hsa-miR-142-3p
